# DZIP1

Organism: Homo sapiens
Source: miEAA, miRTarBase mature

microRNAs (4):
- hsa-miR-124-3p
- hsa-let-7b-5p
- hsa-miR-99b-3p
- hsa-let-7e-5p
